transcription factor TFIIH holo complex
Aspergillus nidulans FGSC A4, Gene Ontology annotations

A complex that is capable of kinase activity directed towards the C-terminal Domain (CTD) of the largest subunit of RNA polymerase II and is essential for initiation at RNA polymerase II promoters in vitro. It is composed of the core TFIIH complex and the TFIIK complex.

Identifier: GO:0005675
Synonyms: cyclin-dependent protein kinase activating kinase holoenzyme complex; holo TFIIH complex
Parent terms: is a nuclear cyclin-dependent protein kinase holoenzyme complex; is a carboxy-terminal domain protein kinase complex; is a RNA polymerase II transcription regulator complex; part of RNA polymerase II, holoenzyme
Child terms with annotated genes: core TFIIH complex portion of holo TFIIH complex (1); transcription factor TFIIK complex (2)
Aspect: cellular component
Evidence codes: IBA biological aspect of ancestor; IEA electronic annotation

Genes annotated directly (4):
- ANIA_00138 (TFIIH/NER complex subunit TFB4): part of, IBA; IEA
- ANIA_07015 (TFIIH/NER complex subunit TFB2): part of, IBA; IEA
- ANIA_09436 (TFIIH/NER complex ATP-dependent 5'-3' DNA helicase subunit RAD3): part of, IEA
- kin28 (TFIIH complex serine/threonine-protein kinase subunit KIN28): part of, IEA

Genes annotated directly: part of, IBA (4):
- ANIA_01668 (TFIIH/NER complex subunit TFB3)
- ANIA_05569 (TFIIH/NER complex subunit TFB1)
- ANIA_08201 (TFIIH/NER complex ATPase/helicase subunit SSL2)
- ANIA_09091 (general transcription factor IIH subunit TFB6 family)

Further genes annotated to more specific terms (2):
- ANIA_02211 (TFIIH complex kinase subunit CCL1)
- ANIA_04283 (TFIIH/NER complex subunit SSL1)
